Double-positive thymocyte, Thymus
Mus musculus, CellMarker 2.0

Papers: Development of double-positive thymocytes at single-cell resolution. Genome medicine 2021 (PMID 33771202)
Tissue: Thymus
Condition: normal

Marker genes (3):
- Rag1 (recombination activating 1): experiment (PMID 33771202)
- Cd4 (CD4 antigen): experiment (PMID 33771202)
- Cd8: experiment (PMID 33771202)
